Gene set: Velocardiofacial syndrome
Species: Homo sapiens
Database: Enrichr library Rare Diseases AutoRIF ARCHS4 Predictions
Set type: genes associated with a disease
Resource: https://amp.pharm.mssm.edu/geneshot/

Genes (200):
RAB35, HNRNPUL1, PTBP1, KHSRP, KLC2, ARFGAP1, MAN2C1, ERF, FASTK, TRIM28, DVL3, ATP13A1, CLASRP, AGAP3, CCAR2, U2AF2, PRRC2B, MED25, PPP1R12C, PLEKHM2, HIRA, DVL1, PHF19, PTPN23, GRAMD1A,
DNM2, DHX37, PIP5K1C, ZSWIM8, MGRN1, CLUH, UBR4, TLE5, VARS1, CARM1, AMDHD2, RHOT2, ATXN7L3, DGCR2, IRF2BP1, RANGAP1, SCAF1, SRRM2, ZC3H7B, CAMTA2, CIC, MTA1, PPP5C, SGSM2, TNK2,
MINK1, ZDHHC8, FBRS, SH3GLB2, POLRMT, ZNF768, STRN4, PKD1P1, MOGS, KLF16, INPPL1, PPP6R1, SMPD4, LDB1, RPTOR, RNF40, CEP170B, CIZ1, NUCB1, ATAD3A, FBXL19, ZNF592, KDM5C, EEF2, SENP3,
MAPK8IP3, PLCG1, REXO1, ANAPC2, ANKRD52, PCNX3, GSK3A, CMTR1, SMG5, UBTF, TMEM129, USF2, ARHGEF11, CABIN1, LENG8, CNOT3, AKAP8L, SNRNP70, GAK, BAG6, SKI, PIEZO1, PI4KA, CLPTM1, CDK16,
GTF3C1, ZMIZ2, DHX38, TAF1C, ATXN2L, NCOR2, REPIN1, SCRIB, DENND4B, GCN1, SBF1, ZNF598, DUS1L, CLCN7, MAP3K10, DCAF15, RNF187, PRPF19, AKT1, KMT2B, PKD1, TMEM259, UPF1, DOT1L, ACIN1,
HNRNPL, LONP1, CHERP, PSMD3, TAOK2, USP19, ACAP3, SETD1A, XAB2, RALGDS, HCFC1, GIT1, INTS1, PHRF1, SF3A2, STK11, MLLT1, GNB2, INO80E, NPLOC4, PRR12, AXIN1, NELFB, MED15, SUPT5H,
SRCAP, NUMA1, TMEM63B, POM121, SBNO2, SLC4A2, NEURL4, SF1, RUSF1, POLR2A, SEPTIN9, MBD3, CAPN15, SDF4, ATN1, PBX2, ULK1, EML3, CENPB, PRRC2A, NDOR1, LZTR1, BTBD2, GATAD2A, RP11-958N24.1,
AP3D1, FBRSL1, MAZ, SUPT6H, OGFR, SIN3B, TBC1D9B, SYMPK, GRINA, WDTC1, SREBF2, ZNF316, CPSF1, MLLT6, LMF2, PPIL2, DGKZ, CSNK1G2, CDC34, ZNF865, PPP6R2, PTPA, ZNF777, PPP1R9B, AKT1S1
